Organism: Escherichia coli K-12
Source: Gene Ontology annotations
Aspect: biological process
Evidence codes: IEA electronic annotation

Genes annotated directly (1):
- prs (ribose-phosphate diphosphokinase): involved in, IEA

Further genes annotated to more specific terms (35):
- add (adenosine deaminase)
- adk (adenylate kinase)
- amn (AMP nucleosidase)
- apt (adenine phosphoribosyltransferase)
- carA (carbamoyl-phosphate synthetase small subunit)
- carB (carbamoyl-phosphate synthetase large subunit)
- gpt (xanthine-guanine phsophoribosyltransferase)
- gsk (inosine/guanosine kinase)
- guaA (GMP synthetase)
- guaB (inosine 5'-monophosphate dehydrogenase)
- guaC (GMP reductase)
- hpt (hypoxanthine phosphoribosyltransferase)
- purA (adenylosuccinate synthetase)
- purB (adenylosuccinate lyase)
- purC (phosphoribosylaminoimidazole-succinocarboxamide synthase)
- purD (phosphoribosylamine--glycine ligase)
- purE (N(5)-carboxyaminoimidazole ribonucleotide mutase)
- purF (amidophosphoribosyltransferase)
- purH (bifunctional AICAR transformylase/IMP cyclohydrolase)
- purK (5-(carboxyamino)imidazole ribonucleotide synthase)
- purL (phosphoribosylformylglycinamide synthetase)
- purM (phosphoribosylformylglycinamide cyclo-ligase)
- purN (phosphoribosylglycinamide formyltransferase 1)
- purT (phosphoribosylglycinamide formyltransferase 2)
- purU (formyltetrahydrofolate deformylase)
- pyrB (aspartate carbamoyltransferase catalytic subunit)
- pyrC (dihydroorotase)
- pyrD (dihydroorotate dehydrogenase, type 2)
- pyrE (orotate phosphoribosyltransferase)
- pyrF (orotidine-5'-phosphate decarboxylase)
- ribF (bifunctional riboflavin kinase/FMN adenylyltransferase)
- ubiX (flavin prenyltransferase)
- udk (uridine/cytidine kinase)
- udp (uridine phosphorylase)
- upp (uracil phosphoribosyltransferase)

GO term: ribonucleoside monophosphate biosynthetic process
The chemical reactions and pathways resulting in the formation of a ribonucleoside monophosphate, a compound consisting of a nucleobase linked to a ribose sugar esterified with phosphate on the sugar.
Identifier: GO:0009156
Synonyms: ribonucleoside monophosphate anabolism; ribonucleoside monophosphate biosynthesis; ribonucleoside monophosphate formation; ribonucleoside monophosphate synthesis
Parent terms: is a nucleoside monophosphate biosynthetic process
Child terms with annotated genes: purine ribonucleoside monophosphate biosynthetic process (23); pyrimidine ribonucleoside monophosphate biosynthetic process (10); FMN biosynthetic process (1); prenyl-FMNH2 biosynthetic process (1)
